positive regulation of axon regeneration (GO:0048680)
Mus musculus, miEAA, GO Annotations indirect mature

microRNAs (33):
mmu-let-7b-5p, mmu-miR-340-5p, mmu-miR-758-3p, mmu-miR-345-3p, mmu-miR-149-5p, mmu-miR-133a-3p, mmu-miR-19b-3p, mmu-miR-466k, mmu-miR-7b-5p, mmu-miR-298-5p, mmu-miR-24-3p, mmu-miR-143-3p, mmu-miR-5116, mmu-miR-30e-5p, mmu-miR-466d-5p, mmu-miR-1983, mmu-miR-703, mmu-miR-324-3p, mmu-miR-26a-5p, mmu-miR-463-3p, mmu-miR-1a-3p, mmu-miR-224-5p, mmu-miR-1958, mmu-miR-223-3p, mmu-miR-425-5p,
mmu-miR-466l-5p, mmu-miR-466i-5p, mmu-miR-301b-3p, mmu-miR-2183, mmu-miR-124-3p, mmu-miR-412-3p, mmu-miR-296-3p, mmu-miR-15a-5p
